Primary amebic meningoencephalitis
Homo sapiens, Enrichr library Rare Diseases AutoRIF ARCHS4 Predictions

Set type: genes associated with a disease
Resource: https://amp.pharm.mssm.edu/geneshot/

Genes (200):
ABCD1, ACOD1, ACP5, ACSL1, ADA2, ADAM8, ADGRE2, ADORA2A, AMPD3, AOAH, AP5B1, APOBR, APOL3, AQP9, ARAP1, ARRB2, BCL3, C1QA, C1QC, C3AR1, C5AR1, CAPG, CASP5, CCL3L3, CCR1,
CCR5, CCRL2, CD14, CD163, CD274, CD4, CD40, CD53, CD68, CEBPB, CLEC4E, CMPK2, CREG1, CSF1R, CTSB, CTSS, CTSZ, CXCL16, CXCL3, CYBA, CYBB, CYTH4, DHX58, DRAM1, EFHD2,
EHD1, ELF4, ELL, EMILIN2, FCER1G, FCGRT, FERMT3, FGR, FLVCR2, FMNL1, FTL, GBP1, GBP2, GMIP, GNAI2, GPR132, GPR84, GPSM3, GRAMD1A, GRN, HCK, HCLS1, HELZ2, HK3, HLA-A,
HLA-E, ICAM1, IER3, IFI30, IFI35, IFIT3, IFNGR2, IL10RA, IL15RA, IL1RN, IL27, IRAK2, IRF1, IRF5, IRF7, ITGAX, LACTB, LAMP1, LAP3, LAPTM5, LCP2, LGALS9, LILRA3, LILRA6, LILRB1,
LILRB2, LILRB3, LILRB4, LILRB5, LITAF, LRRC25, LY96, LYN, MAN2B1, MAP2K3, MAPKAPK2, METRNL, MGAT1, MMP19, MMP9, MOB3C, MPEG1, MSC, MX2, MYO9B, NADK, NCF1, NCF1C, NCF2, NCF4,
NFKB1, NFKB2, NFKBIE, NINJ1, NOD2, NPL, OAS2, OASL, OGFR, OSCAR, PARP10, PARP12, PFKFB3, PIK3AP1, PIK3R5, PILRA, PIM3, PLAUR, PLEKHO1, PLEKHO2, PPP1R18, PRKCD, PSAP, PTAFR, RAB7B,
RELB, RHOG, RIN3, RNF19B, RPS6KA1, SBNO2, SECTM1, SIGLEC1, SIGLEC9, SIRPA, SLAMF7, SLC15A3, SLC2A6, SLC43A2, SOCS1, SOCS3, SOD2, SPHK1, SPI1, SQOR, SRC, STAB1, STAT5A, STK40, STX11,
STXBP2, TAP1, TBXAS1, TCIRG1, THEMIS2, TICAM1, TLR2, TLR8, TMEM127, TNF, TNFAIP2, TNFRSF14, TNFRSF1B, TNIP1, TOM1, TRAF1, TRIM25, TYMP, TYROBP, UNC93B1, VASP, VAV1, VSIG4, WAS, ZC3H12A
